# antifungal humoral response

Organism: Homo sapiens
Source: Gene Ontology annotations
Aspect: biological process
Evidence codes: IDA direct assay; IEA electronic annotation; IMP mutant phenotype

An immune response against a fungus mediated through a body fluid. An example of this process is the antifungal humoral response in Drosophila melanogaster.

Genes annotated directly (12):
- ANG (angiogenin): involved in, IDA in interaction with taxon 5476 PMID:12548285
- TAC1 (tachykinin precursor 1): involved in, IDA in interaction with taxon 5476 PMID:18603306
- RARRES2 (retinoic acid receptor responder 2): involved in, IMP in interaction with taxon 5476 PMID:23527010
- IL36RN (interleukin 36 receptor antagonist): involved in, IMP PMID:23147407
- APP (amyloid beta precursor protein): involved in, IMP (occurs in temporal lobe; occurs in cerebellum) in interaction with taxon 5476 PMID:20209079
- VIP (vasoactive intestinal peptide): involved in, IDA in interaction with taxon 5476 PMID:18603306
- FAM3A (FAM3 metabolism regulating signaling molecule A): involved in, IDA in interaction with taxon 162425 PMID:18212107; IDA in interaction with taxon 171631 PMID:18212107; IDA in interaction with taxon 232080 PMID:18212107; IDA in interaction with taxon 40382 PMID:18212107; 2 more
- NPY (neuropeptide Y): involved in, IDA in interaction with taxon 5476 PMID:18603306
- DEFA4 (defensin alpha 4): involved in, IDA in interaction with taxon 5476 PMID:2500436
- LTF (lactotransferrin): involved in, IDA in interaction with taxon 5476 PMID:11083624; IEA
- CALCA (calcitonin related polypeptide alpha): involved in, IDA in interaction with taxon 5476 PMID:18603306
- CAMP (cathelicidin antimicrobial peptide): involved in, IDA in interaction with taxon 5476 PMID:14978112; IDA in interaction with taxon 5476 PMID:20209079

Shown not to apply (1):
- ADM (adrenomedullin): involved in, IDA in interaction with taxon 5476 PMID:10225288

Identifier: GO:0019732
Parent terms: is a antimicrobial humoral response; is a defense response to fungus
